KLHL34 (Homo sapiens): relations recorded in MSigDB transcription factor motif sets

KLHL34 has its expression controlled by ESR1; GATA1; LEF1; TCF3.